Transcription factor: Med26 (mediator complex subunit 26)
Species: Mus musculus
Database: TransmiR v3, ChIP-seq

Level 1: binding at a predicted promoter (73):
- mmu-mir-101c
- mmu-mir-107
- mmu-mir-12180
- mmu-mir-12185
- mmu-mir-12186
- mmu-mir-12187
- mmu-mir-12188
- mmu-mir-12191
- mmu-mir-12192
- mmu-mir-12193
- mmu-mir-12197
- mmu-mir-12202
- mmu-mir-12206
- mmu-mir-126a
- mmu-mir-138-2
- mmu-mir-146b
- mmu-mir-187
- mmu-mir-1933
- mmu-mir-1945
- mmu-mir-1946b
- mmu-mir-1956
- mmu-mir-1970b
- mmu-mir-1983
- mmu-mir-219a-1
- mmu-mir-21a
- mmu-mir-23b
- mmu-mir-24-1
- mmu-mir-27b
- mmu-mir-3057
- mmu-mir-3063
- mmu-mir-3086
- mmu-mir-3099
- mmu-mir-331
- mmu-mir-339
- mmu-mir-342
- mmu-mir-3569
- mmu-mir-484
- mmu-mir-497b
- mmu-mir-5104b
- mmu-mir-5106
- mmu-mir-5119
- mmu-mir-5124a
- mmu-mir-5136
- mmu-mir-5615-1
- mmu-mir-5620
- mmu-mir-5627
- mmu-mir-6236
- mmu-mir-6374
- mmu-mir-688
- mmu-mir-6896
- mmu-mir-6899
- mmu-mir-6926
- mmu-mir-695
- mmu-mir-701
- mmu-mir-7012
- mmu-mir-7060
- mmu-mir-7065
- mmu-mir-7085
- mmu-mir-7091
- mmu-mir-718
- mmu-mir-7229
- mmu-mir-7655
- mmu-mir-7658
- mmu-mir-7673
- mmu-mir-7b
- mmu-mir-804
- mmu-mir-8091
- mmu-mir-8105
- mmu-mir-8107
- mmu-mir-8109
- mmu-mir-8111
- mmu-mir-8120
- mmu-mir-9-3

Level 2: binding at a promoter supported by high-throughput data (332):
mmu-mir-1b, mmu-mir-7663, mmu-mir-6986, mmu-mir-6371, mmu-mir-335, mmu-mir-5618, mmu-mir-3113, mmu-mir-6958, mmu-mir-7026, mmu-mir-6996, mmu-mir-218-1, mmu-mir-8097, mmu-mir-6967-2, mmu-mir-3088, mmu-mir-219b, mmu-mir-8102, mmu-mir-7033, mmu-mir-7089, mmu-mir-6998, mmu-mir-707, mmu-mir-8112, mmu-mir-5133, mmu-mir-18a, mmu-mir-6400, mmu-mir-7073,
mmu-mir-3474, mmu-mir-6937, mmu-mir-1892, mmu-mir-7003, mmu-mir-6922, mmu-mir-19a, mmu-mir-719, mmu-mir-1898, mmu-mir-7074, mmu-mir-532, mmu-mir-5125, mmu-mir-7a-1, mmu-mir-7116, mmu-mir-7064, mmu-mir-301a, mmu-mir-704, mmu-mir-30c-1, mmu-mir-5134, mmu-mir-148b, mmu-mir-7045, mmu-mir-3084-2, mmu-mir-7019, mmu-mir-17, mmu-mir-598, mmu-mir-7030,
mmu-mir-5123, mmu-mir-1191a, mmu-mir-6979, mmu-mir-7071, mmu-mir-5113, mmu-mir-130a, mmu-mir-103-2, mmu-mir-6345, mmu-mir-148a, mmu-mir-207, mmu-mir-292a, mmu-mir-219c, mmu-mir-8093, mmu-mir-6920, mmu-mir-6418, mmu-mir-5098, mmu-mir-7651, mmu-mir-7069, mmu-mir-3971, mmu-mir-6391, mmu-mir-7082, mmu-mir-693, mmu-mir-7653, mmu-mir-7021, mmu-mir-3082,
mmu-mir-340, mmu-mir-6359, mmu-mir-6971, mmu-mir-294, mmu-mir-6921, mmu-mir-721, mmu-mir-7068, mmu-mir-26a-2, mmu-mir-22, mmu-mir-293, mmu-mir-6970, mmu-mir-7077, mmu-mir-3102, mmu-mir-5621, mmu-mir-19b-1, mmu-mir-7084, mmu-mir-8094, mmu-mir-692-1, mmu-mir-3620, mmu-mir-3108, mmu-mir-6984, mmu-mir-3098, mmu-mir-3473g, mmu-mir-3101, mmu-mir-6931,
mmu-mir-151, mmu-mir-7237, mmu-mir-3112, mmu-mir-291a, mmu-mir-1893, mmu-mir-6905, mmu-mir-3618, mmu-mir-7115, mmu-let-7g, mmu-mir-29c, mmu-mir-5114, mmu-mir-1951, mmu-mir-343, mmu-mir-6960, mmu-mir-191, mmu-mir-501, mmu-mir-6951, mmu-mir-761, mmu-mir-8092, mmu-mir-706, mmu-mir-7006, mmu-mir-744, mmu-mir-33, mmu-mir-7079, mmu-mir-692-3,
mmu-mir-7017, mmu-mir-7578, mmu-mir-5122, mmu-mir-1950, mmu-mir-7024, mmu-mir-1936, mmu-mir-5625, mmu-mir-491, mmu-mir-6943, mmu-mir-697, mmu-mir-7083, mmu-mir-1306, mmu-mir-8118, mmu-mir-7018, mmu-mir-6948, mmu-mir-7666, mmu-mir-106b, mmu-mir-7037, mmu-mir-7668, mmu-mir-290a, mmu-mir-7647, mmu-mir-31, mmu-mir-6992, mmu-mir-7027, mmu-mir-324,
mmu-mir-6967-1, mmu-mir-1960, mmu-mir-1968, mmu-mir-5619, mmu-let-7i, mmu-mir-7650, mmu-mir-5116, mmu-mir-423, mmu-mir-1967, mmu-mir-6900, mmu-mir-1930, mmu-mir-7036a, mmu-mir-6994, mmu-mir-3535, mmu-mir-6910, mmu-mir-7238, mmu-mir-3058, mmu-mir-6938, mmu-mir-7661, mmu-mir-6930, mmu-mir-3076, mmu-mir-6954, mmu-mir-6912, mmu-mir-30e, mmu-mir-5132,
mmu-mir-6933, mmu-mir-6955, mmu-mir-291b, mmu-mir-6988, mmu-mir-7015, mmu-mir-16-2, mmu-mir-3960, mmu-mir-872, mmu-mir-92a-1, mmu-mir-361, mmu-mir-6975, mmu-mir-7667, mmu-mir-6399, mmu-mir-8104, mmu-mir-3097, mmu-mir-7219, mmu-mir-362, mmu-mir-1291, mmu-mir-6935, mmu-mir-7029, mmu-let-7f-2, mmu-mir-128-1, mmu-mir-98, mmu-mir-5623, mmu-mir-7059,
mmu-mir-7049, mmu-mir-6897, mmu-mir-1929, mmu-mir-7674, mmu-mir-500, mmu-mir-26b, mmu-mir-3064, mmu-mir-6997, mmu-mir-8114, mmu-mir-5616, mmu-mir-3094, mmu-mir-877, mmu-mir-7119, mmu-mir-7225, mmu-mir-692-2, mmu-mir-9769, mmu-mir-709, mmu-mir-425, mmu-mir-6987, mmu-mir-15b, mmu-mir-3062, mmu-mir-1949, mmu-mir-1958, mmu-mir-103-1, mmu-mir-702,
mmu-mir-1843b, mmu-mir-6946, mmu-mir-5622, mmu-mir-3473e, mmu-mir-7039, mmu-mir-301b, mmu-mir-7090, mmu-let-7a-1, mmu-mir-1955, mmu-mir-3572, mmu-mir-32, mmu-mir-677, mmu-mir-188, mmu-mir-6407, mmu-mir-8108, mmu-mir-1931, mmu-mir-6541, mmu-mir-7682, mmu-mir-3091, mmu-mir-5130, mmu-mir-3473d, mmu-mir-1964, mmu-mir-7652, mmu-mir-350, mmu-mir-1947,
mmu-mir-7657, mmu-mir-7227, mmu-mir-101a, mmu-mir-130b, mmu-mir-6904, mmu-mir-29b-2, mmu-let-7d, mmu-mir-5128, mmu-mir-7061, mmu-mir-687, mmu-mir-7648, mmu-mir-1982, mmu-mir-3061, mmu-mir-93, mmu-mir-3068, mmu-mir-7016, mmu-mir-1957a, mmu-mir-6942, mmu-mir-295, mmu-mir-6898, mmu-mir-1981, mmu-mir-7075, mmu-mir-1934, mmu-mir-8101, mmu-mir-7670,
mmu-mir-20a, mmu-mir-6911, mmu-mir-25, mmu-mir-3092, mmu-mir-8098, mmu-mir-6993, mmu-mir-7008, mmu-mir-140, mmu-mir-3084-1, mmu-mir-686, mmu-mir-2861, mmu-mir-7672, mmu-mir-546, mmu-mir-186, mmu-mir-7013, mmu-mir-1896, mmu-mir-1839, mmu-mir-7038, mmu-mir-3066, mmu-mir-1192, mmu-let-7f-1, mmu-mir-6965, mmu-mir-1894, mmu-mir-5121, mmu-mir-6999,
mmu-mir-7031, mmu-mir-7078, mmu-mir-1190, mmu-mir-6952, mmu-mir-7054, mmu-mir-320, mmu-mir-7053, mmu-mir-5131, mmu-mir-7675, mmu-mir-1249, mmu-mir-7654, mmu-mir-7669, mmu-mir-6913, mmu-mir-7002, mmu-mir-7081, mmu-mir-7067, mmu-mir-7042, mmu-mir-6902, mmu-mir-101b, mmu-mir-6932, mmu-mir-7092, mmu-mir-6947, mmu-mir-7646, mmu-mir-3077, mmu-mir-6976,
mmu-mir-7063, mmu-mir-6945, mmu-mir-664, mmu-mir-1938, mmu-mir-6928, mmu-mir-6516, mmu-mir-7036b
